Organism: Caenorhabditis elegans
Source: WormEnrichr library RNAi Phenotypes WormBase 2018
Set type: genes associated with a phenotype

Genes (304):
abce-1, acaa-2, adt-2, aha-1, apb-3, apd-3, apm-3, appg-1, aps-3, asfl-1, bir-1, bli-3, bli-4, blmp-1, bus-19, bus-24, bus-8, bus-8A, C01B10.11, C03D6.1, C05C8.5, C17B7.4, C27F2.10, C32D5.12, C39F7.1,
C48E7.1, cap-2, capg-1, ccf-1, ccm-3, cdk-12, cdk-4, cdk-8, ceh-13, ceh-20, ceh-27, cel-1, clec-1, clec-38, clpp-1, col-110, col-114, col-117, col-122, col-125, col-154, col-155, col-157, col-17, col-176,
col-183, col-20, col-3, col-34, col-38, col-43, col-44, col-73, col-74, col-84, col-90, col-92, col-93, col-94, col-97, col-98, cpsf-1, csnk-1, cus-2, cut-1, cut-3, cut-5, cut-6, cuti-1, cye-1,
cyh-1, cyp-42A1, dao-5, din-1, dlc-1, dpy-1, dpy-10, dpy-11, dpy-13, dpy-17, dpy-18, dpy-2, dpy-20, dpy-22, dpy-23, dpy-27, dpy-28, dpy-3, dpy-30, dpy-4, dpy-5, dpy-6, dpy-7, dpy-8, dpy-9,
dre-1, duox-2, eat-3, egl-18, egl-27, egl-45, eif-1, eif-2Bbeta, eif-2Bepsilon, eif-2beta, eif-2gamma, eif-3.F, eif-3.G, ekl-7, epi-1, erm-1, etr-1, exoc-8, eya-1, F11A10.5, F27C1.2, F32A11.1, F42A8.1, F49C12.11, F49C12.12,
F49C5.3, F53A3.7, F53G12.18, F54D5.5, far-1, fat-3, gck-4, gei-13, gei-17, gex-2, gfi-2, glb-12, glf-1, gtf-2E2, hbl-1, hgrs-1, hlh-1, hmg-1.2, hmg-3, hmg-4, hmp-2, hmr-1, hpo-34, hsp-1, hsp-3,
icd-2, idha-1, ifc-2, imp-2, kdin-1, kin-10, kin-18, kin-2, krr-1, lam-1, larp-1, let-19, let-381, let-49, let-502, let-526, let-607, let-611, lido-10, lido-11, lido-14, lin-41, lin-42, lrp-1, M195.2,
mag-1, mbk-2, mboa-6, mdt-11, mdt-17, mdt-18, mdt-22, mdt-30, mec-14, mel-26, mex-6, mgrn-1, mlt-7, mog-1, mog-3, mom-2, mrck-1, mtm-6, nhr-23, nkb-1, nlp-48, nmy-1, noca-1, nosr-1, npp-20,
nrf-6, nspd-5, nstp-3, nsy-4, pat-9, pdi-2, pdi-3, phb-2, phy-3, pigb-1, pole-2, ptr-25, ptr-4, pygo-1, R07E5.7, R144.11, R144.3, rab-1, rab-7, rac-2, rbd-1, rgr-1, rol-6, rpl-5, rpl-9,
rps-12, rps-17, rps-26, rps-27A, rps-29, rps-9, rsa-1, rsl-24D1, rsp-2, rsp-4, rsp-6, sas-4, sdc-2, sdc-3, sdz-24, sdz-30, sec-10, sec-24.2, sec-8, sex-1, sma-1, sma-4, sma-6, smgl-2, smo-1,
snt-2, spc-1, sptf-3, sqt-1, sqt-3, srpa-72, suco-1, suro-1, T07F8.4, T14B4.19, T24B8.7, T25G3.3, T26G10.1, taf-1, taf-10, tfg-1, thoc-2, tmem-131, tmem-39, tni-1, top-1, tpst-1, trmt-6, trpp-3, trpp-8,
tsp-15, ulp-4, unc-104, unc-116, unc-32, unc-41, unc-44, unc-62, unc-85, unc-89, usp-50, vgln-1, vha-6, vps-16, vps-20, vps-35, W03C9.5, wbp-11, wdfy-2, wht-2, wrn-1, wve-1, Y27F2A.11, Y47G6A.18, Y52B11B.1,
Y69A2AR.32, ZC262.7, ZK1127.5, zyg-8

Gene set: dumpy WBPhenotype:0000583
